Organism: Arabidopsis thaliana
Source: Gene Ontology annotations
Aspect: biological process
Evidence codes: IBA biological aspect of ancestor; IEA electronic annotation; IMP mutant phenotype

Genes annotated directly (5):
- SCPL19 (serine carboxypeptidase-like 19): acts upstream of or within, IMP PMID:11696189 | involved in, IBA; IEA
- scpl20 (serine carboxypeptidase-like 20): involved in, IBA
- scpl21 (serine carboxypeptidase-like 21): involved in, IBA
- BGLU42 (beta glucosidase 42): involved in, IMP PMID:25138267
- MYB72 (myb domain protein 72): involved in, IMP PMID:25138267

Genes annotated directly: involved in, IBA; IEA (18):
scpl1, scpl10, SCPL11, SCPL12, SCPL13, scpl14, SCPL15, scpl16, scpl17, scpl18, scpl2, scpl3, scpl4, scpl5, scpl6, SCPL7, SCPL9, SNG1

Further genes annotated to more specific terms (209):
4CL1, 4CL2, 4CL3, 4CL5, 4CL8, ABCG11, ABCG2, ABCG20, ABCG26, ABCG37, ABCG6, AHA10, ALDH2C4, ALP, APX1, AT1G05250, AT1G07730, AT1G28680, AT1G31720, AT1G47395, AT1G47400, AT1G55290, AT1G59950, AT1G59960, AT1G75280,
AT1G75290, AT1G75300, AT2G22420, AT2G39430, AT2G41480, AT3G12900, AT3G13610, AT3G24020, AT3G45070, AT3G45310, AT3G55230, AT4G00040, AT4G11180, AT4G11190, AT4G11210, AT4G13580, AT4G19010, AT4G19370, AT4G26220, AT4G34540, AT4G39230, AT5G01050, AT5G01670, AT5G12270, AT5G62420,
AT5G64120, AT5G66390, ATCAD4, ATGSTF13, ATR1, ATR2, BDG1, BGAL8, BGLU21, BGLU40, BGLU41, BGLU45, BGLU46, BGLU47, C4H, CAD1, CAD2, CAD3, CAD5, CAD6, CAD9, CCOAMT, CCoAOMT1, CCR1, CCR2,
CER9, CTL2, CYP71A12, CYP71A13, CYP79B2, CYP79B3, CYP82C4, CYP86A1, CYP86B1, CYP98A3, DFB, DGD1, DIR5, DIR6, DWF1, eEF-1Bb1, ELI3-1, ELI3-2, ERD9, ESB1, FACT, FAH1, FAR1, FAR4, FAR5,
FAR7, FAR8, GGP1, GPAT5, GSH1, GSTF10, GSTF11, GSTF12, GSTF14, GSTF2, GSTF3, GSTF4, GSTF5, GSTF6, GSTF7, GSTF8, GSTF9, GSTT1, GSTT2, GSTT3, GSTU1, GSTU10, GSTU11, GSTU12, GSTU13,
GSTU14, GSTU15, GSTU16, GSTU18, GSTU19, GSTU2, GSTU20, GSTU21, GSTU22, GSTU23, GSTU24, GSTU25, GSTU26, GSTU27, GSTU28, GSTU3, GSTU4, GSTU5, GSTU6, GSTU7, GSTU8, GSTU9, GSTZ1, GSTZ2, GT72B1,
GXMT1, HCT, IRX12, KCS2, LAC1, LAC10, LAC11, LAC12, LAC13, LAC14, LAC16, LAC17, LAC2, LAC3, LAC5, LAC6, LAC7, LAC8, LAP5, LAP6, LDOX, MKK9, MPK3, MPK6, MTO3,
MYB3, MYB39, MYB58, MYB63, MYB92, MYBL2, NAC042, OMT1, PAD3, PAL1, PAL2, PAL3, PAL4, PEN3, PRR1, PRR2, PRX52, REF4, RPK2, RWP1, TRA2, TSM1, TT10, TT12, TT2,
TT4, UGT72E1, UGT72E2, UGT73C7, UGT78D2, UGT84A2, WES1, WRKY33, WRKY70

GO term: secondary metabolic process
The chemical reactions and pathways resulting in many of the chemical changes of compounds that are not necessarily required for growth and maintenance of cells, and are often unique to a taxon. In multicellular organisms secondary metabolism is generally carried out in specific cell types, and may be useful for the organism as a whole. In unicellular organisms, secondary metabolism is often used for the production of antibiotics or for the utilization and acquisition of unusual nutrients.
Identifier: GO:0019748
Synonyms: secondary metabolism; secondary metabolite metabolic process; secondary metabolite metabolism
Parent terms: is a metabolic process
Child terms with annotated genes: toxin metabolic process (61); phenylpropanoid metabolic process (142); polyketide metabolic process (5); secondary metabolite biosynthetic process (124)
